# intermembrane space assembly pathway of mitochondrial protein import

Organism: Rattus norvegicus
Source: Rat Genome Database Pathway Ontology annotations
Evidence codes: ISO sequence orthology

The mitochondrial intermembrane space assembly pathway (MIA) delivers the resident proteins of this mitochondrial localization.

Genes annotated directly (3):
- Chchd4 (coiled-coil-helix-coiled-coil-helix domain containing 4): ISO PMID:26214018
- Tomm40 (translocase of outer mitochondrial membrane 40): ISO PMID:25633533
- Gfer (growth factor, augmenter of liver regeneration): ISO PMID:26214018

Identifier: PW:0002139
Parent terms: is a mitochondrial protein import pathway
